Organism: Schizosaccharomyces pombe
Source: PomBase single-locus phenotype annotations

Genes whose perturbation gives this phenotype (1):
- pabp (major poly(A) binding protein Pabp/Pab1): pabp-RRM4mut (amino_acid_mutation, Not assayed or wild type, gel electrophoresis) PMID:29932902

Phenotype: normal poly(A)-specific ribonuclease activity
A molecular function phenotype in which the observed rate of poly(A)-specific ribonuclease activity is normal (i.e. indistinguishable from wild type).
Identifier: FYPO:0006789
Parent terms: is a normal catalytic activity
